Organism: Sus scrofa
Source: Gene Ontology annotations
Aspect: biological process
Evidence codes: IBA biological aspect of ancestor

Genes annotated directly (1):
- APOLD1 (apolipoprotein L domain containing 1): involved in, IBA

Further genes annotated to more specific terms (18):
ADD1, ATOH8, BMP6, F11R, FOXJ2, GDF2, IL4, JAG1, PROC, S1PR2, S1PR3, TMEM100, TNF, TNFRSF1A, VCL, VEGFA, ZDHHC21, ZEB1

GO term: regulation of endothelial cell differentiation
Any process that modulates the frequency, rate or extent of endothelial cell differentiation.
Identifier: GO:0045601
Parent terms: is a regulation of epithelial cell differentiation
Regulates: regulates endothelial cell differentiation
Child terms with annotated genes: negative regulation of endothelial cell differentiation (5); positive regulation of endothelial cell differentiation (4); regulation of blood vessel endothelial cell differentiation (1); regulation of endothelial cell development (11)
